complement component C1 complex
Rattus norvegicus, Gene Ontology annotations

A protein complex composed of six subunits of C1q, each formed of the three homologous polypeptide chains C1QA, C1QB, and C1QB, and tetramer of two C1QR and two C1QS polypeptide chains.

Identifier: GO:0005602
Parent terms: is a extracellular protein-containing complex
Aspect: cellular component
Evidence codes: IBA biological aspect of ancestor; IDA direct assay; ISO sequence orthology; ISS sequence or structural similarity

Genes annotated directly (5):
- C1qa (complement C1q A chain): part of, ISS; IBA; ISO
- C1qb (complement C1q B chain): part of, IDA PMID:7594503; IBA; ISO
- C1qc (complement C1q C chain): part of, IBA; ISO
- C1r (complement C1r): part of, ISO
- C1s (complement C1s): part of, ISO
